NONHSAG025808
Homo sapiens, miEAA, NPInter mature

microRNAs (2):
- hsa-miR-6866-3p
- hsa-miR-188-3p
